Organism: Homo sapiens
Source: Enrichr library Rummagene kinases
Set type: gene sets mined from supplementary tables of open-access papers
Resource: https://rummagene.com/

Genes (1721):
A1BG, ABCC9, ABR, ABTB1, ACADS, ACAN, ACOX3, ACSS3, ACTA1, ACTL6B, ACTN2, ADAM33, ADAM8, ADAMTS1, ADAMTS10, ADAMTS16, ADAMTS18, ADAMTS2, ADAMTS5, ADAMTS8, ADAMTSL3, ADAR, ADARB2, ADCY1, ADCY2,
ADCY4, ADCY6, ADCY8, ADCYAP1, ADCYAP1R1, ADD2, ADGRA1, ADGRA2, ADGRB1, ADHFE1, ADRA1A, ADRA1B, ADRA2C, ADRB3, AGAP1, AGBL4, AGRN, AGTR1, AIFM3, AJAP1, AJM1, AJUBA, AKAP12, AKNA, AKR1B1,
ALDH1A3, ALK, ALKAL1, ALPK3, ALPL, ALX3, ALX4, AMDHD2, AMER2, AMH, AMIGO3, AMOTL1, AMPH, ANGEL2, ANGPT2, ANK1, ANKRD13B, ANKRD33B, ANKRD34B, ANKRD34C, ANKS1B, ANO5, ANO8, ANP32B, ANXA2,
ANXA2P2, ANXA4, AP1G2, AP3B2, AP4M1, APC2, APOBR, AQP5, ARC, ARHGAP20, ARHGAP22, ARHGAP27, ARHGEF10, ARHGEF26, ARHGEF4, ARID3A, ARL5C, ARSG, ARSI, ASB18, ASCL1, ASCL4, ASIC2, ASIC4, ASPNAT,
ASTN1, ASXL1, ATP10A, ATP11A, ATP1B1, ATP1B2, ATP6V0E2, ATP8A2, ATP8B2, AUTS2, AVP, AVPR1A, AXDND1, B3GAT1, B3GAT2, B3GNT7, B4GALNT1, BAALC, BABAM2, BAG6, BAHCC1, BANP, BARHL1, BARHL2, BARX1,
BASP1, BCAT1, BCKDK, BCL7C, BDNF, BEND4, BEND5, BHLHE22, BHLHE23, BHMT2, BLOC1S2, BMAL1, BMP4, BMP7, BNC1, BNIP3, BOLL, BRD2, BRINP2, BRSK1, BRSK2, BSX, BTBD17, BTBD3, BTG4,
BTNL9, C1QL1, C1QL2, C1QL3, C1QL4, C1QTNF12, C1QTNF4, C2CD4A, CA10, CA9, CABLES1, CABP7, CACNA1A, CACNA1B, CACNA1C, CACNA1D, CACNA1H, CACNA1I, CACNA2D1, CACNA2D3, CACNA2D4, CACNB1, CACNG3, CACNG8, CADM2,
CADM3, CALCA, CALCR, CALHM2, CALN1, CALY, CAMK2B, CAMTA1, CAND2, CAPG, CARMIL2, CASR, CBLN1, CBLN2, CBLN4, CBS, CCDC106, CCDC169, CCDC178, CCDC181, CCDC184, CCDC74A, CCDC74B, CCDC8, CCDC90B,
CCNA1, CD109, CD34, CD38, CD40, CD8A, CDH13, CDH2, CDH4, CDH8, CDK11A, CDK11B, CDK5R1, CDO1, CELF4, CELF6, CELSR3, CEP55, CERS4, CFAP100, CFAP184, CFAP46, CFAP61, CFL1, CHAT,
CHD5, CHD8, CHFR, CHL1, CHMP4B, CHMP4BP1, CHRM2, CHRNA3, CHRNA4, CHRNE, CHST1, CHST10, CHST11, CHST2, CHST8, CHTF8, CIDEA, CIRBP, CLDN10, CLDN4, CLDN5, CLDN6, CLEC14A, CLEC4G, CLIC1,
CLIC4, CLIC6, CLIP4, CLK1, CLN3, CLSTN2, CLVS2, CLXN, CMTM1, CMTM2, CNGA3, CNIH3, CNMD, CNNM1, CNPY1, CNR1, CNRIP1, CNTN1, CNTN4, CNTNAP2, CNTNAP5, COL11A2, COL12A1, COL14A1, COL18A1,
COL1A1, COL20A1, COL23A1, COL24A1, COL25A1, COL26A1, COL2A1, COL4A1, COL4A2, COL5A1, COL6A5, COL9A1, COLEC12, COPS5, COX19, CPEB1, CPLX1, CPNE5, CPSF1, CPT1C, CPXM1, CPXM2, CR1, CR1L, CR2,
CREB5, CRHBP, CRHR1, CRHR2, CRISPLD1, CRLF1, CRMP1, CRNKL1, CRTAC1, CSMD1, CSMD2, CSMD3, CSNK2B, CSPP1, CSRP1, CTAGE1, CTAGE15, CTAGE4, CTAGE6, CTAGE8, CTAGE9, CTBP1, CTNNA2, CTNND2, CTPS1,
CUTA, CUX2, CXCL1, CXCL2, CXCL3, CYGB, CYP1B1, CYP26A1, CYP26C1, CYP2S1, CYP7B1, CYS1, CYTH2, DAAM2, DAB1, DAB2IP, DAPK3, DAXX, DBNDD2, DBX1, DBX2, DCAF4, DCAF4L1, DCAF4L2, DCC,
DCHS2, DCLK1, DDAH2, DENND2D, DERPC, DES, DEXI, DGKG, DGKI, DGKZ, DISC1, DISP3, DKK2, DKK3, DLK1, DLL3, DLX5, DLX6, DMGDH, DMRT1, DMRT3, DMRTA1, DMRTA2, DNAH11, DNAJC6,
DNM3, DOCK1, DOK1, DOK5, DOK6, DPP10, DPP6, DPY19L2, DPY19L2P1, DPY19L2P2, DPYS, DPYSL4, DPYSL5, DRD4, DRD5, DSCAM, DTX1, DUSP5, DUSP6, DYDC1, DYDC2, DYNC1I1, DYNLT5, DYSF, EBF1,
EBF2, EBF3, EBF4, ECEL1, ECRG4, EDARADD, EDIL3, EDNRA, EDNRB, EFCC1, EFEMP1, EFHD1, EFS, EGFLAM, EGFR, EGLN2, EGR3, EGR4, EHD3, EID3, EIF4E1B, EIF4EBP2, ELAVL4, ELFN1, ELMO1,
ELOVL2, ELOVL4, EMB, EMILIN3, EML1, EMX1, EMX2, EN1, EN2, ENC1, EOMES, EPB41L3, EPHA10, EPHA4, EPHA5, EPHA6, EPHB1, EPHB3, EPHB4, EPHB6, EPHX3, EPO, EPS8L1, ERBB4, ESR1,
ESRRA, ESRRG, ETS1, EVC, EVC2, EVX1, EXOC3L2, EYA4, F11R, F7, FABP5, FABP5P3, FADS2, FAM110A, FAM110B, FAM131B, FAM135B, FAM162B, FAM163A, FAM181B, FAM184B, FAM20C, FAM43B, FANK1, FARSA,
FAT1, FAT4, FBLIM1, FBLL1, FBLN2, FBN1, FBN2, FBRSL1, FBXL7, FBXL8, FBXO39, FBXW9, FERMT3, FEZF2, FGF12, FGF14, FGF3, FGF4, FGF5, FGF8, FHL2, FIGLA, FIGN, FKBP7, FLI1,
FLOT1, FLRT2, FLT4, FNDC1, FOXB1, FOXB2, FOXC2, FOXD4, FOXD4L1, FOXD4L3, FOXD4L4, FOXD4L5, FOXD4L6, FOXE1, FOXF1, FOXF2, FOXG1, FOXI2, FOXI3, FOXL1, FREM2, FREM3, FRMD4A, FSCN1, FSTL1,
FUS, FUT9, FXYD6, FXYD6P3, FZD1, FZD10, FZD2, FZD8, GABBR1, GABBR2, GABRA5, GABRB3, GABRG3, GAD1, GAD2, GAL3ST3, GALNT13, GALNT14, GALNT17, GALNT2, GALNT9, GALNTL6, GALR1, GALR2, GAMT,
GAREM2, GAS1, GAS7, GATA2, GATA3, GATA4, GATA5, GBGT1, GCM2, GCOM1, GDF1, GDF6, GDF7, GDNF, GFAP, GFI1, GFRA1, GFRA2, GGN, GHSR, GIPR, GJA3, GJD2, GLB1L3, GLDC,
GLI3, GLRB, GLT1D1, GML, GMPPA, GNA12, GNAL, GNAO1, GNAS, GNAZ, GNB2, GPANK1, GPC2, GPC6, GPER1, GPM6A, GPNMB, GPR139, GPR158, GPR25, GPR26, GPR4, GPR75, GPR83, GPR88,
GPRC5B, GPRC5C, GPSM3, GPT2, GREB1, GREB1L, GRIA2, GRIA4, GRID1, GRID2, GRID2IP, GRIK1, GRIK2, GRIK3, GRIN2A, GRIN2C, GRIN2D, GRIN3B, GRK3, GRM1, GRM2, GRM5, GRM6, GRM7, GRP,
GRWD1, GSC, GSC2, GSDME, GSG1L, GSTM1, GSTM2, GSTM4, GSTM5, GSTP1, GSX1, GSX2, GUCY1A1, GUCY1B1, GUCY2D, GYPC, H2BC18, H3C13, H3C14, H3C15, H4C1, H4C11, H4C12, H4C13, H4C14,
H4C15, H4C16, H4C2, H4C3, H4C4, H4C5, H4C6, H4C8, H4C9, HAND2, HAPLN4, HAS1, HAS2, HCK, HCN1, HCN2, HCN4, HCRTR2, HEBP1, HECW1, HELT, HENMT1, HFE, HHIP, HHIPL1,
HIC1, HK2, HLA-DOA, HLA-DQB1, HLA-DQB2, HLTF, HLX, HMGCLL1, HMX2, HOXA2, HOXA3, HOXA4, HOXA5, HOXA6, HOXC10, HOXC13, HOXC9, HOXD10, HOXD12, HPGD, HPSE2, HRH2, HRH3, HS3ST2, HS3ST3A1,
HS3ST3B1, HS3ST4, HS6ST1, HSD17B8, HSF4, HSPA2, HTR1A, HTR7, ICAM4, IFT140, IGF2, IGFBP3, IGLON5, IGSF21, IGSF9B, IHH, IKZF1, INA, INAVA, INHBA, INHBB, INPP1, INPP5D, INSC, INSRR,
INSYN2A, IPO7, IQCN, IQSEC1, IRF4, IRS2, IRX1, IRX2, IRX3, IRX4, IRX5, IRX6, ISL1, ISLR2, ITGA2B, ITGA4, ITGA8, ITGAM, ITGB1, ITGB4, ITM2C, ITPKB, IZUMO1, JAKMIP1, JAKMIP3,
JAM2, JAM3, JHY, JPH3, JPH4, JSRP1, KAZALD1, KCNA1, KCNA3, KCNA4, KCNA5, KCNA6, KCNAB1, KCNB2, KCND2, KCNH5, KCNIP1, KCNIP4, KCNJ12, KCNJ18, KCNJ3, KCNK10, KCNK12, KCNK16, KCNK9,
KCNQ2, KCNQ4, KCNQ5, KCNS3, KCNT2, KCP, KCTD1, KCTD8, KDM2B, KHDRBS2, KIAA1217, KIAA1671, KIF19, KLF6, KLHDC7B, KLHDC8A, KLHL40, KLK8, KLK9, KMT5B, KPRP, KRABD3, KRABD5, KRT7, KY,
LAMA1, LAMP1, LAYN, LBH, LBX1, LBX2, LCN10, LDB1, LDLRAD2, LEFTY1, LEPR, LHCGR, LHFPL3, LHX1, LHX2, LHX3, LHX4, LHX5, LHX6, LHX8, LHX9, LIFR, LIMD2, LIME1, LINC02210-CRHR1,
LINGO3, LMO1, LMO2, LMX1A, LMX1B, LONRF2, LOXL2, LOXL3, LPXN, LRAT, LRATD2, LRFN1, LRFN5, LRMDA, LRP1B, LRRC3B, LRRC4, LRRC45, LRRC4B, LRRC61, LRRFIP1, LRRN4, LRRTM1, LTBP2, LTBP4,
LUZP2, LVRN, LY6G5C, LY6H, LY6K, LYPD1, MAB21L1, MACROD1, MACROH2A1, MAEL, MAFA, MAFB, MAGI2, MAL, MAL2, MAP3K6, MAPT, MATK, MBP, MC3R, MCM7, MCPH1, MCRIP1, MDFI, MDGA2,
MED12L, MEF2D, MEGF10, MEGF11, MEGF8, MEI1, MEIOC, MEPCE, MEST, METTL24, MEX3B, MFN2, MGARP, MGAT5B, MIA2, MIB2, MICALL2, MICU3, MINAR1, MINDY1, MKS1, MKX, MMD2, MME, MMEL1,
MMP16, MMP23B, MMP9, MN1, MNX1, MORN1, MOS, MOXD1, MPPED1, MPPED2, MRC2, MRGPRG, MROH6, MRPL15, MSC, MSH5, MST1, MST1L, MSX1, MT1X, MT2A, MTMR7, MTNR1B, MUC6, MYBPC3,
MYF6, MYG1, MYO3A, MYO9A, MYOD1, MYZAP, NALCN, NALF1, NARF, NAV1, NBEA, NCAM1, NCAM2, NCAN, NCOA4, NDRG2, NDRG4, NECAB1, NEDD4L, NEFL, NEFM, NELL1, NETO1, NEUROD2, NEUROG1,
NEUROG3, NFATC1, NFKBIA, NFRKB, NGB, NGF, NGFR, NHLRC4, NHSL3, NID2, NINL, NIPAL4, NKAIN4, NKPD1, NKX1-2, NKX2-1, NKX2-2, NKX2-3, NKX2-4, NKX2-5, NKX2-6, NKX2-8, NKX3-2, NKX6-1, NKX6-2,
NLGN1, NLRP6, NMBR, NMNAT2, NOLC1, NOS1, NOTCH1, NOTCH4, NOVA1, NOX4, NPAS4, NPBWR1, NPPC, NPR3, NPTX2, NPY, NPY2R, NR2E1, NR2F1, NR2F2, NR5A1, NR5A2, NRCAM, NRG1, NRG2,
NRG3, NRIP3, NRM, NRN1, NRP2, NRXN1, NSG1, NT5C, NTM, NTN1, NTNG2, NTRK1, NTRK3, NTSR1, NUP58, NXPH1, NXPH2, OBSCN, OCA2, ODC1, OLFM2, OLIG1, OLIG2, OLIG3, ONECUT1,
ONECUT2, OPCML, OPLAH, OPRK1, OPRM1, OR2B11, OR4D1, OSBPL5, OSMR, OSR1, OSR2, OTOP3, OTP, OTX1, OTX2, P2RX2, P4HTM, PAK5, PAPLN, PAQR7, PAQR9, PARD6B, PARP10, PAX1, PAX3,
PAX5, PAX6, PAX7, PAX9, PCDH10, PCDH17, PCDH7, PCDH8, PCDHA1, PCDHA10, PCDHA11, PCDHA13, PCDHA2, PCDHA3, PCDHA4, PCDHA5, PCDHA6, PCDHA7, PCDHA8, PCDHA9, PCDHAC1, PCDHB15, PCDHGA1, PCDHGA10, PCDHGA11,
PCDHGA12, PCDHGA2, PCDHGA3, PCDHGA4, PCDHGA5, PCDHGA6, PCDHGA7, PCDHGA8, PCDHGA9, PCDHGB1, PCDHGB2, PCDHGB4, PCDHGB5, PCDHGB6, PCDHGB7, PCDHGB8P, PCDHGC3, PCDHGC4, PCSK2, PDCD1, PDE1C, PDE4B, PDE4C, PDE4D, PDE6B,
PDE8B, PDGFA, PDGFB, PDGFD, PDGFRA, PDK1, PDK2, PDPN, PDX1, PDZD2, PDZRN3, PDZRN4, PEG10, PEG3, PENK, PEX5L, PFDN5, PGAM2, PGAP6, PGLYRP1, PGLYRP2, PHACTR3, PHF1, PHF21B, PHLDB1,
PHOX2A, PHOX2B, PHPT1, PHYHIPL, PIF1, PIGC, PIK3CD, PIK3R5, PIP5K1A, PITX1, PITX2, PITX3, PKD1, PKD2L1, PKIA, PKLR, PKN1, PKNOX2, PKP3, PLCH2, PLD5, PLEC, PLEKHA3, PLEKHN1, PLPP4,
PLPPR4, PLPPR5, PLVAP, PLXNA4, PLXNB2, PNMA2, PNMA8A, PNMA8B, PNPLA5, PODN, PODXL2, POLD3, POLR2M, POLRMT, POM121L12, POM121L2, POMC, POPDC1, POU3F1, POU3F2, POU3F3, POU4F1, POU4F2, POU4F3, PPFIA4,
PPP1R10, PPP1R14A, PPP1R16B, PPP1R18, PPP1R27, PPP1R3C, PPP2R2B, PPP2R2C, PPP2R5C, PPT2, PRDM12, PRDM13, PRDM14, PRDM16, PRDM6, PRDM8, PREX1, PREX2, PRIMA1, PRKAR1B, PRKCB, PRKN, PRLHR, PRMT8, PROCA1,
PROKR1, PROKR2, PRPF8, PRRC2A, PRRT1, PRRT4, PRTG, PRUNE1, PSD, PTF1A, PTGER1, PTGER3, PTGFR, PTGIS, PTGR3, PTH2R, PTPN5, PTPRM, PTPRN2, PTPRO, PTPRT, PTX3, PXDN, PYCARD, PYGO1,
QRFPR, QTGAL, RAB11FIP4, RAB23, RAB34, RAB6B, RAC3, RADIL, RALBP1, RALYL, RAMP3, RAP1A, RARRES2, RASA3, RASAL3, RASGEF1C, RASGRF1, RASSF2, RAX, RBFOX1, RBFOX3, RBKS, RBL2, RBM24, RBM38,
REC114, RELN, RERG, RFFL, RFX4, RFX8, RGL3, RGMA, RGS20, RGS7BP, RHBDF1, RHOT2, RIC3, RILP, RIMBP2, RIMS1, RIMS2, RIMS4, RIPPLY2, RIPPLY3, RNF122, RNF123, RNF144A, RNF150, RNF207,
RNF220, RNF32, RNH1, ROBO1, RORA, RPL13, RPL3, RPL39L, RPRM, RPTOR, RSPH14, RSPO1, RSPO2, RSPO3, RSPO4, RTKN, RUMY1, RUMY2, RUMY3, RUMY4, RUNX3, RXFP3, RXRB, RYR1, RYR2,
RYR3, S1PR1, S1PR5, SACK1B, SACK1C, SACK1H, SALL1, SALL3, SARM1, SATB2, SAXO2, SCARF2, SCGB3A1, SCN5A, SCOC, SCRN2, SCRT2, SCTR, SCUBE1, SDC2, SDK1, SEC14L1, SEC14L5, SELENOV, SEMA5B,
SEMA6B, SENP8, SERTM1, SFMBT2, SFN, SFRP1, SFRP2, SFRP5, SFT2D3, SGCE, SGCZ, SH2B2, SH2D2A, SH3GL3, SHANK1, SHANK3, SHE, SHH, SHISA2, SHISA7, SHISA9, SHISAL2A, SHISAL2B, SHOX2, SIGIRR,
SIM1, SIM2, SIRAL2, SIX3, SIX6, SKI, SKOR1, SLC12A5, SLC12A7, SLC12A9, SLC13A3, SLC13A5, SLC16A1, SLC16A12, SLC16A6, SLC16A8, SLC18A3, SLC1A7, SLC24A4, SLC25A21, SLC25A3, SLC26A4, SLC29A4, SLC30A10, SLC32A1,
SLC35B3, SLC35C1, SLC35D3, SLC35F1, SLC35F3, SLC40A1, SLC4A11, SLC67A1, SLC6A1, SLC6A11, SLC6A15, SLC6A17, SLC6A2, SLC6A3, SLC6A5, SLC6A7, SLC7A14, SLC7A5, SLC8A1, SLC8A3, SLC9B2, SLCO4C1, SLFN11, SLFN12, SLFN12L,
SLFN13, SLFNL1, SLIT2, SLIT3, SLITRK1, SLITRK5, SMAD6, SMAD7, SNAP91, SNCB, SND1, SNTG1, SNTG2, SNX32, SNX8, SOCS3, SOCS5, SORBS3, SORCS1, SORCS2, SORCS3, SOST, SOWAHC, SOX1, SOX11,
SOX14, SOX17, SOX18, SOX2, SOX21, SOX5, SOX7, SOX8, SP8, SPAG6, SPART, SPEG, SPI1, SPOCK1, SPOCK2, SPOCK3, SPON2, SPRED3, SPSB4, SPTBN4, SPX, SQLE, SQSTM1, SRD5A2, SRP68,
SSBP3, SSBP4, SSH3, SSTR4, ST6GALNAC5, ST8SIA1, ST8SIA2, ST8SIA4, ST8SIA5, STAC2, STAG3, STARD3, STEAP2, STK24, STK32B, STK38L, STOM, STOX2, SUB1, SUN1, SUPT16H, SUSD5, SYCN, SYCP2L, SYN2,
SYN3, SYNDIG1, SYNDIG1L, SYNE1, SYNGR3, SYT10, SYT14, SYT15, SYT15B, SYT2, SYT3, SYT6, SYT7, SYT9, TADA2B, TAFA1, TAFA2, TAFA4, TAFA5, TAL1, TAMALIN, TAPBP, TBCA, TBCD, TBR1,
TBX1, TBX15, TBX18, TBX20, TBX21, TBX5, TBXT, TCAP, TCERG1L, TCF15, TCF21, TCF7, TCL1A, TDRP, TECTA, TENM4, TET1, TFAP2A, TFAP2B, TFAP2C, TFAP2D, TFAP2E, TFPI2, TGFB1I1, TGIF1,
THBD, THBS4, THTPA, THY1, TIAM1, TIAM2, TIMP2, TIPE3, TLL1, TLX1, TLX2, TLX3, TM6SF1, TMC2, TMEFF2, TMEM108, TMEM121, TMEM130, TMEM131, TMEM132C, TMEM132D, TMEM132E, TMEM145, TMEM163, TMEM196,
TMEM204, TMEM233, TMEM240, TMEM25, TMEM259, TMEM51, TMEM74, TMTC1, TNFAIP8, TNFRSF8, TNFSF11, TNRC18, TNXA, TNXB, TOMM20L, TOR4A, TOX2, TP73, TRAF6, TRAPPC9, TRH, TRHDE, TRIM3, TRIM54, TRIM67,
TRIM71, TRIM72, TRIM9, TRIP6, TRMU, TRPA1, TRPC4, TRPC4AP, TRPC6, TRPM2, TRPS1, TSC2, TSHZ3, TSLP, TSPAN11, TSPYL5, TSTD1, TTLL1, TTYH1, TUB, TUBA8, TUBB, TUFT1, TUSC3, TWIST1,
TWIST2, TXNRD1, UBE2L6, UBE2QL1, UCN, ULBP1, ULBP2, ULBP3, ULK1, UNC5C, UNC5D, UNC80, UNCX, USH1C, USP44, UTF1, UTP4, VARS2, VAT1L, VAV3, VAX1, VAX2, VCAN, VEGFC, VEPH1,
VIPR2, VPS35L, VPS37B, VSTM2A, VSTM2B, VSTM4, VSX1, VSX2, VTN, VWA2, VWC2, WDR1, WDR17, WDR59, WDR6, WDR86, WDR90, WFDC1, WIF1, WIPI2, WNT16, WNT2, WNT3, WNT6, WNT7B,
WNT9B, WRAP73, WSB1, WT1, WTIP, WWTR1, YBX2, YPEL3, YPEL4, YWHAH, ZBTB12, ZBTB16, ZBTB22, ZC3H4, ZCCHC14, ZEB2, ZFHX4, ZFP41, ZFP64, ZFP82, ZFP91, ZFR2, ZFYVE21, ZIC1, ZIC4,
ZIC5, ZIK1, ZKSCAN7, ZMAT4, ZMYND11, ZNF107, ZNF148, ZNF208, ZNF219, ZNF280B, ZNF334, ZNF354A, ZNF365, ZNF382, ZNF385B, ZNF429, ZNF454, ZNF467, ZNF469, ZNF471, ZNF493, ZNF512B, ZNF518A, ZNF518B, ZNF521,
ZNF536, ZNF569, ZNF582, ZNF600, ZNF629, ZNF648, ZNF667, ZNF670, ZNF692, ZNF710, ZNF729, ZNF804A, ZNF804B, ZNF831, ZNF852, ZNF91, ZNF99, ZNRF3, ZSCAN18, ZSWIM2, ZYG11A

Gene list: PMC5355058-oncotarget-08-12820-s003.xlsx-DM Genes Network analysis-N1xCRC DMPK
Study: PMC5355058
